# common myeloid progenitor cell proliferation

Organism: Gallus gallus
Source: Gene Ontology annotations
Aspect: biological process
Evidence codes: IEA electronic annotation

The multiplication or reproduction of common myeloid progenitor cells, resulting in the expansion of a cell population. A common myeloid progenitor cell is a progenitor cell committed to the myeloid lineage.

Genes annotated directly (2):
- BAP1 (BRCA1 associated protein 1): involved in, IEA
- NR4A3 (nuclear receptor subfamily 4 group A member 3): involved in, IEA

Identifier: GO:0035726
Parent terms: is a cell population proliferation
